GO term: interleukin-4-mediated signaling pathway
Species: Xenopus laevis
Database: Gene Ontology annotations
Description: The series of molecular signals initiated by interleukin-4 binding to its receptor on the surface of a target cell, and ending with the regulation of a downstream cellular process, e.g. transcription.
Identifier: GO:0035771
Synonyms: IL-4-mediated signaling pathway; interleukin-4-mediated signalling pathway
Parent terms: is a cytokine-mediated signaling pathway; part of cellular response to interleukin-4
Aspect: biological process
Evidence codes: IEA electronic annotation

Genes annotated directly (1):
- stat6.L (signal transducer and activator of transcription 6 L homeolog): acts upstream of or within, IEA
